Organism: Homo sapiens
Source: Enrichr library DisGeNET
Set type: genes associated with a disease
Resource: https://www.disgenet.org

Genes (9):
ALDH2 APEX1 EDN1 HGF MET NRAS OGG1 RET XRCC1

Gene set: Melanosis coli
